Organism: Rattus norvegicus
Source: miEAA, GO Annotations indirect mature

microRNAs (1):
rno-miR-200a-3p

microRNA set: establishment of blood-brain barrier (GO:0060856)
